microRNA set: heterocyclic compound binding (GO:1901363)
Species: Mus musculus
Database: miEAA, GO Annotations indirect mature

microRNAs (81):
- mmu-let-7b-5p
- mmu-miR-105
- mmu-miR-1187
- mmu-miR-1198-5p
- mmu-miR-125b-2-3p
- mmu-miR-136-5p
- mmu-miR-140-5p
- mmu-miR-145a-5p
- mmu-miR-150-5p
- mmu-miR-155-5p
- mmu-miR-190a-5p
- mmu-miR-1927
- mmu-miR-194-5p
- mmu-miR-1954
- mmu-miR-1958
- mmu-miR-1971
- mmu-miR-1981-5p
- mmu-miR-199a-5p
- mmu-miR-19b-3p
- mmu-miR-1a-3p
- mmu-miR-206-3p
- mmu-miR-216a-5p
- mmu-miR-216b-5p
- mmu-miR-223-3p
- mmu-miR-24-3p
- mmu-miR-290a-5p
- mmu-miR-291a-3p
- mmu-miR-292a-5p
- mmu-miR-294-3p
- mmu-miR-295-3p
- mmu-miR-297a-5p
- mmu-miR-297b-5p
- mmu-miR-297c-5p
- mmu-miR-298-5p
- mmu-miR-301b-3p
- mmu-miR-302a-3p
- mmu-miR-302b-3p
- mmu-miR-302d-3p
- mmu-miR-3067-5p
- mmu-miR-3087-3p
- mmu-miR-30e-5p
- mmu-miR-3110-5p
- mmu-miR-324-3p
- mmu-miR-329-3p
- mmu-miR-335-3p
- mmu-miR-339-5p
- mmu-miR-340-5p
- mmu-miR-344-3p
- mmu-miR-344c-3p
- mmu-miR-3470b
- mmu-miR-3471
- mmu-miR-362-3p
- mmu-miR-362-5p
- mmu-miR-363-5p
- mmu-miR-425-5p
- mmu-miR-466a-5p
- mmu-miR-466d-5p
- mmu-miR-466e-5p
- mmu-miR-466i-3p
- mmu-miR-466i-5p
- mmu-miR-466k
- mmu-miR-466l-5p
- mmu-miR-466p-5p
- mmu-miR-503-5p
- mmu-miR-509-5p
- mmu-miR-511-3p
- mmu-miR-5125
- mmu-miR-5127
- mmu-miR-653-5p
- mmu-miR-690
- mmu-miR-706
- mmu-miR-709
- mmu-miR-710
- mmu-miR-760-5p
- mmu-miR-7b-5p
- mmu-miR-876-3p
- mmu-miR-876-5p
- mmu-miR-878-5p
- mmu-miR-883a-3p
- mmu-miR-883b-3p
- mmu-miR-9-5p
